Organism: Saccharomyces cerevisiae S288C
Source: Gene Ontology annotations
Aspect: molecular function
Evidence codes: EXP inferred from experiment; IEA electronic annotation

Genes annotated directly (2):
- GCN5 (histone acetyltransferase GCN5): enables, EXP PMID:31699900; IEA
- ESA1 (NuA4 histone acetyltransferase complex catalytic subunit ESA1): enables, EXP PMID:31699900; IEA

GO term: peptide crotonyltransferase activity
Catalysis of the reaction: crotonyl-CoA + lysine in peptide = CoA + N-crotonyl-lysine-peptide.
Identifier: GO:0140064
Parent terms: is a acyltransferase activity, transferring groups other than amino-acyl groups
Child terms with annotated genes: histone crotonyltransferase activity (2)
